Organism: Mus musculus
Source: Alliance of Genome Resources disease annotations
Evidence codes: IEA electronic annotation

Associated genes (1):
- Mcm6 (minichromosome maintenance complex component 6): implicated via orthology, IEA based on MCM6 (Hsa)

Disease: lactose intolerance
A carbohydrate metabolic disorder that is characterized by the impaired ability to digest lactose.
Identifier: DOID:10604
Synonyms: alactasia; Dairy Product Intolerance; Hypolactasia; Lactose Malabsorption; LM - lactose malabsorption; milk sugar intolerance
Parent terms: is a carbohydrate metabolic disorder; is a Malabsorption Syndromes
